Organism: Xenopus tropicalis
Source: Gene Ontology annotations
Aspect: molecular function
Evidence codes: IBA biological aspect of ancestor; IEA electronic annotation

Genes annotated directly: enables, IEA; IBA (4):
b3gat1, b3gat1l, b3gat2, b3gat3

GO term: galactosylgalactosylxylosylprotein 3-beta-glucuronosyltransferase activity
Catalysis of the reaction: 3-O-(beta-D-galactosyl-(1->3)-beta-D-galactosyl-(1->4)-beta-D-xylosyl)-L-seryl-[protein] + UDP-alpha-D-glucuronate = 3-O-(beta-D-GlcA-(1->3)-beta-D-Gal-(1->3)-beta-D-Gal-(1->4)-beta-D-Xyl)-L-seryl-[protein] + H+ + UDP.
Identifier: GO:0015018
Parent terms: is a glucuronosyltransferase activity
